Structure: larval CCAP A1-A4 EN abdominal neuron
Species: Drosophila melanogaster
Database: Alliance of Genome Resources curated wild-type expression
Description: Larval neuron that expresses CCAP (Crustacean cardioactive peptide) (FBgn0039007), Bursicon (FBgn0038901), Partner of Bursicon (FBgn0264810) and Myoinhibiting peptide precursor (FBgn0036713) of the abdominal neuromere. The primary neurite extends to the midline and arborizes dorsally between the DM and VM fascicles, up to the segment borders. It then projects mediodorsally and dorsolaterally until it leaves the central neuropil. It then diverges in the dorsal cortex, projects via the segmental nerve to the periphery and forms type III terminals on body wall ventral longitudinal muscles 1 and 2.
Identifier: FBbt:00111351
Synonyms: EN a1-a4
Parent terms: is a larval abdominal segmental nerve neuron; is a larval efferent neuron; is a larval A1-A4 CCAP neuron

Genes expressed here (3):
- RapGAP1 (Rap GTPase activating protein 1): (larval stage, in situ reporter) PMID:21750027
- Mad (Mothers against dpp): (larval stage, immunohistochemistry) PMID:21750027; (pupal stage, immunohistochemistry) PMID:21750027
- dac (dachshund): (larval stage, immunohistochemistry) PMID:21750027
